AT1G20910
Arabidopsis thaliana, AGRIS AtRegNet

Confirmed direct targets, PMID 25533953 (5):
AT4G35160, C4H, CYP98A3, HCT, IRX6
